Organism: Homo sapiens
Source: Human Reference Atlas ASCT+B tables
Organ: peripheral nervous system
References: Ajijola (2017) http://dx.doi.org/10.1172/jci.insight.94715; http://dx.doi.org/10.1172/jci.insight.94715

Protein markers (1):
SLC18A3

Cell type: cervicothoracic ganglion VAChT neuron, peripheral nervous system
Located in: cervicothoracic ganglion
